Disease: fallopian tube disease
Species: Rattus norvegicus
Database: Rat Genome Database disease ontology annotations
Description: A female reproductive system disease that is located in the fallopian tube.
Identifier: DOID:1962
Synonyms: fallopian tube diseases; tubal obstruction; tubal obstructions
Parent terms: is a female reproductive system disease; is a Adnexal Diseases
Child terms with annotated genes: salpingitis (1); Fallopian Tube Neoplasms (4)
Evidence codes: ISO sequence orthology

Genes annotated directly (1):
- Ccr5 (C-C motif chemokine receptor 5): ISO PMID:16118671

Further genes annotated to more specific terms (5):
Rad51c, Msh6, Mre11, Cftr, Cdkn1b
